ovary (part 2 of 2)
Homo sapiens, Harmonizome dataset HPA Tissue Gene Expression Profiles

One of the typically paired essential female reproductive organs that produce eggs and in vertebrates female sex hormones. (BRENDA Tissue and Enzyme Source Ontology, BTO_0000975)

Set type: tissue
Association: gene-tissue associations by differential expression of gene across tissues
Measurement: gene expression by RNA-seq

High expression, continued:
SFSWAP, KIF3C, CCDC3, DNAH2, ZC4H2, ZNF510, ZCWPW1, DDX39B, FANCE, LRRC58, PRSS37, KRABD4, NEK1, COX7A2L, NPIPA3, RBBP7, APBA1, CPB1, ANTXR1, FGD1, AKT3, DUSP26, ZNF740, TAF1A, MEPCE,
NLRP14, RPS29, RBM12, PATZ1, LIN37, MIPOL1, TEDDM1, TRDMT1, ZNF687, DHX57, LCA5, RBM14, CORO2B, SPATC1L, NPIPA2, SLC6A16, NFIC, DYNC2LI1, POLR3C, DISC1, ARHGAP28, PEG10, DENND10, SLC40A1, PRDM11,
SPECC1L, CELA3B, CCNG1, ZNHIT3, H2BC18, FNDC8, BBS7, ZNF483, SWI5, GALNT17, RBM4, SLC27A1, SORCS3, EDA2R, RRS1, EFHB, WDCP, DRP2, C1S, IPO9, SKIDA1, CDC5L, NACAD, FOXO6, MARF1,
FBXL7, PKD2, ZFP30, C20orf96, BSDC1, GKAP1, OPTN, SLC24A1, IFT38, PDK4, AFMID, AGO1, URI1, LAG3, NSMCE3, STK32A, CNIH3, PCBP2, MBIP, MAT1A, PAQR7, ZNF283, FGF20, ZNF821, SRSF6,
HPS4, HDGFL2, CCDC97, REN, FRS2, ARL3, PMEL, RIOK2, C19orf53, LXN, SF3A2, BPTF, FOXG1, TXLNB, MAGED4, LTA4H, FUNDC2, ZNF853, SOCS7, TMEM222, ADAMTS3, HTATSF1, MTMR3, ANKMY2, ZNF782,
COL10A1, DROSHA, KLHL22, TBKBP1, SLC29A3, ZNF385B, IQCC, GOLGA8Q, PODN, TTC4, UNK, ATP6V1G2-DDX39B, OR5K2, PHF13, P2RX7, RBBP6, ZNF667, PELI3, CREBRF, DHPS, ZFYVE9, TBC1D4, SZT2, ZNF763, ZNF3,
EXOSC2, LRRD1, XPO7, TCP1, ZFYVE16, NFKBIA, RAI2, SLC25A26, PCDHGB1, LRIF1, CD22, ZRSR2P1, PCNX4, PNLIP, PNMA8B, DSTYK, CYP20A1, PRR34, TRIM32, POLD2, SBF2, ZNF257, WDR75, NDNF, POMZP3,
DNAJC17, SLC18A2, ZNF419, NBPF20, SF3B2, GLT8D1, PHIP, NUMA1, ZNF287, SMARCE1, SUSD3, RIF1, MSTO1, METTL14, FAM218A, SLC4A8, PJA2, CDKL1, ZNF397, ERVW-1, C1orf50, NRN1L, DALRD3, C11orf58, ZNF576,
PCED1B, XPO1, SPIN1, ARSG, IL1RAPL1, VARS2, COX15, SIN3A, MTAP, CEP192, POGLUT3, NAA80, TRH, SPOCK3, JADE2, PHC1, TCEAL3, CAPRIN2, ZNF676, GDAP1L1, TNS2, PCDHB11, CIC, ATG14, GPR135,
TET1, NUP35, DDX17, GPRASP3, ELAVL2, RNF139, GEMIN2, SPMIP4, PCDHGA3, MBNL2, METTL25B, FGF22, TMED1, ODAD1, PNLIPRP1, TOMM20, ZC3H13, CAD, CBFA2T2, SSTR3, NDUFV3, ZNF649, SLC16A4, C11orf96, CRYZL1,
MAGI2, RTL5, ELF2, UFC1, AIP, UCHL1, NTN4, NDRG2, TUSC3, BAG4, SNX33, IRF2BP1, GSTM4, PIGU, MOK, ZNF582, ZNF845, JMJD7-PLA2G4B, ARL9, CELA2A, ZNF222, ZNF268, PRX, ZSWIM3, SNRPA,
ZC2HC1A, GLUL, MED22, LSS, JADE1, ECSIT, IGDCC3, DPY19L4, ANKRD13C-DT, SLC25A36, PTK7, RBM23, URB1, LRP6, DENND2A, SYT2, ZNF599, EXOSC10, LTBP2, CCDC178, NUP133, FBXW8, POLR3H, C22orf15, CEP20,
JADE3, REV1, B3GALT2, FAM86B1, ARMCX2, MORF4L1, ADGRL2, FAM90A1, ZBTB46, PRNP, PCDHGA1, DKKL1, COQ7, PDZD2, C6orf163, THOC5, STRIP1, PAPOLG, PABPC4, UBTD2, SPRYD3, HOXC5, RIMS4, KRABD1, CASTOR2,
ZNF10, ZNF37A, STK3, TMEM192, DDX50, NAP1L3, AMIGO1, CCDC144NL, MTUS1, HSPA12A, DPY19L2, AP4S1, GRB14, RRAGA, IRAK1BP1, ZNF436-AS1, ATXN7L3B, UCK1, ZBTB2, ANKRD31, SLITRK4, BMAL1, TADA2B, ARHGAP6, ZNF880,
TRUB1, LRRC41, AMN1, SMR3B, PRELP, EIF3C, PNMA1, ZNF7, MPPED1, BRD8, TMEM245, WASF2, ZNF112, CLIP3, NBPF11, IGSF22, ZNF227, CSTF1, INTS11, TMEM200B, PSD3, MEA1, ENOX1, SLC9B1, C6orf89,
PLXNA3, DDB1, CTNNB1, MRPL43, TSNAXIP1, DOC2A, MAP2K5, CACNB2, PCDHB3, ZNF691, BBS2, LRRC47, MAOB, JAM3, NAA25, TTI1, LINC02872, MOSPD3, ARMS2, GOLGA8R, WT1, PHF21A, ATXN2, KCNT1, ZNF862,
VIPR2, CBX6, SSPN, ENTREP1, SMDT1, KNDC1, ZMAT1, ASH2L, NR2C2AP, MALRD1

Low expression (1291):
C8G, DNAJC15, SMAD5, TIGAR, CXXC5, C1QL3, TXNL4A, PHOSPHO1, CEBPG, PAQR4, KLHL17, PADI4, KPTN, ABTB3, SFMBT1, ABCA7, PIGZ, SAMD10, FASTKD1, HMBS, ESRRA, CIMAP1B, C2CD4B, TNNT1, RTN2,
RASL10A, TYMP, DNAJB11, RGCC, SLC2A6, UCHL3, TRIB1, SLC49A3, TMEM102, PDE4A, CBFA2T3, KCNC3, CHD7, C19orf73, AIMP2, SPNS2, GPRIN1, GOLGA7B, ICA1, SRA1, PITPNM1, PGAM5, ICOSLG, XKR6, SLC14A2,
KLHL18, PGP, TBC1D24, SERINC2, PLAU, FUT1, KRT1, LAMTOR2, ANO8, MIR1199, CD300E, SCO2, MRPS11, ESRRB, SLC1A2, PPP1CA, TTC9, ARPC5L, RGS3, SLC8A3, CLN8, HMGA1, GRHL1, RILP, ECE2,
NKD2, UBE2F, ZNF672, MYO7B, SLC16A3, CMTM8, PIGW, SULT2B1, ZP1, TMEM45B, FAABTP, CDH26, PDE4D, TAF13, ATP6V0B, LFNG, SAPCD2, TPM3, ATG4A, GALNTL6, GCNT2, VEGFA, CA2, NACC1, ATG9B,
CYP4F3, COL19A1, HDC, MTFP1, RGS14, MIEN1, GRHL3, C10orf55, DTX1, HES4, MICALL2, DYNLT5, COX5A, RPS6KL1, RAB5IF, DUSP8, ARSA, ABHD5, LTF, NOTCH1, TUBG1, EREG, VCAN, DIRAS2, TSPAN13,
ARID3A, MET, SNTB1, CEMIP2, SUSD1, MCUR1, INF2, PKMYT1, F8A1, TFEB, ATP5MF, TPST2, APOBR, SLC25A20, THRSP, RAB15, MICAL2, SMIM12, IL1RN, AAGAB, RCAN3, SSH2, SACK1H, RELT, AKAP19,
HR, MGLL, R3HDM4, NOCT, GEN1, FSTL4, SLC14A1, BID, BOLA3, WNT10B, EIF5, KRT17, GTF2A1L, SPINK2, PADI2, PI3, TK1, MYT1L, NRTN, FABP5, KCNJ1, PCP2, RELB, TBC1D7, VSTM1,
TPSD1, TKTL1, COL17A1, NLRP12, DLX4, UPK3A, TPD52, PGLYRP1, SLC68A1, FGFR3, AJM1, PPA1, UCP2, CASZ1, ACTA1, ULBP2, TSPAN33, GIPR, ADGRG1, SOX9, SLC29A2, VAMP8, TRIAP1, RNF144B, SRP19,
CABP4, LSMEM1, MEFV, ADGRE2, OAZ3, ANAPC15, ANGPTL4, CHAC2, AURKC, FABP6, RNF175, ETF1, SCARF1, HJURP, CYSRT1, TMC6, KPNA2, MRPL14, FMNL1, SYT3, TMPRSS13, TSLIG1, HCAR2, TNN, MS4A2,
MTCH2, NDUFB2, NUP210, HEATR3, BTBD16, SLC28A3, CPT1B, DERA, RIPK3, PGGHG, SLC10A6, MARS2, CP, TXNDC17, S100A9, RELL2, HAGH, ADAMTS14, KLRF1, PRODH, SLC6A20, KCNE1, AP2S1, MRPS15, HBEGF,
SPIB, UGGT1, CASP10, NOG, DGAT1, TSACC, MARS1, PTER, CCL18, PGAP6, PAQR6, SH3GLB1, ARHGAP26, APOBEC2, ARID3B, NEK2, TNC, E2F3, PCDH1, GJB2, EIF3J, COL23A1, C20orf202, PNP, CENPN,
GPR39, EXOC6, KIF18B, THEM6, CMC2, MMP15, CYTH1, ADK, SQOR, ARRDC1, LYPLA1, TNFRSF12A, RASGRP3, PKP1, SPPL2A, GFOD1, IQGAP3, RASAL1, CLUH, A4GALT, ISG15, TNFSF11, PBK, PIK3C2B, FCN1,
DPP3, PAX5, UQCC2, SORT1, S1PR5, PSMB3, TTLL10, SEMA6B, GTF3A, IDH2, SRD5A3, LINC03040, TUBB2B, CHCHD10, ELANE, TNFAIP6, POMP, IER5, PERM1, PPM1A, RTCA, CENPA, SCEL, BCL7B, F2RL1,
HARBI1, RAPH1, FFAR2, KRT81, SERPINC1, BMAL2, SAR1B, LILRA3, SV2B, SOX8, CNTNAP3B, STX11, CHKB-CPT1B, RPS6KA1, MPDU1, LINGO4, PEDS1, ANKRD18A, GYPE, MYRFL, BOP1, SLC35A2, BCL2L1, ELOVL7, SLC6A4,
NDUFA6, CIT, CCL20, SAMD13, ADRM1, YKT6, MLKL, TGFA, ADA, TRPM6, PPP1R36, RASSF4, CA8, MPZL3, MAP2K3, ANKRD18B, ACTMAP, CBX8, CNTN2, DMTN, CALY, GPR17, WNT16, PDE6G, ROPN1B,
EML6, VIPR1, DLEU1, PLEKHN1, EPHA10, BOLA2B, ATP6V0D1, CR1L, SPNS3, CCDC167, QPCT, RHEX, C1QTNF5, PSMD7, FOXQ1, AGRN, TEAD4, TMEM175, TIMM23B, ECT2, S100A12, CEP85, CPA3, IFI30, ENPP4,
SLC35B1, ACSL1, LBX2, CCL2, DUSP3, LINC01588, IL3RA, PEAK3, IMPG1, AGPAT3, CYP4F2, TDRKH, FLACC1, CYBA, TSPAN15, BORCS8, NDUFS8, DIAPH3, ATP5F1EP2, C3orf52, LDHAL6B, SFN, LDLRAD4, TPMT, PRRG4,
LRRC55, MAGI1, CTDP1, ASGR1, LDHA, CHP1, SYN3, TSHR, MCTP1, ARHGAP27, PPFIA3, NFE2, TIMM23, LRRFIP1, NTRK1, SH3TC2, MICALL1, S100A8, AMDHD1, RGS19, CLIP1, PLPPR4, ORM1, NDUFV2, IL1B,
PLA2G4F, LINC02908, CRACR2B, BSPRY, IL15RA, CCR8, ARID5A, TMEM74B, APLNR, GDE1, PSMD14, ZDHHC12, NPIPB15, TTC39A, CRYM, TUBB2A, VSTM2L, ANPEP, DEFA1, ADORA1, PLCH2, GSTZ1, HOXB4, GATA1, ADAP1,
RIMKLA, SEPHS2, PDLIM1, DLL1, MT1F, NEDD9, EIF4G1, NTNG2, SIX2, CRACDL, ANXA3, ZFPM1, IL4R, CARD9, PRRG2, PCLAF, RBBP8, VPS37B, IRAK2, TPSAB1, KRT14, HCRTR1, SLC5A1, CCDC107, CDHR2,
BOLA2, ZNF668, ABRACL, GLRX2, SEMA3F, TUBB3, PCK2, STEAP4, CYCS, TUBAL3, TMPRSS11E, MFSD11, CDYL2, CDK8, PTPRE, TRIM58, RENBP, BAG1, PDE4B, NCEH1, DBI, TNFAIP2, HID1, MYBPC1, CXCL5,
ADGRF1, NEB, IWS1, ABCA2, IL1A, GPR160, PTPN6, WSCD1, CTSD, NLRP2, RHPN1, CDCP1, TRAK1, PIM3, CORO7, TRPM4, NPAS2, CARS1, ARK2C, HOXB3, PTPN3, ST6GALNAC2, MVD, ERO1A, RNF123,
MARVELD2, PAG1, MYBL2, TP53I11, DEFA1B, ITPRID2, ACVRL1, RAB3IP, IFI27, MPO, EML2, NAA10, RRAGD, FFAR4, SYCP2, PDF, NAP1L6P, RETN, CACNA1E, CHGA, FOLR3, ST3GAL6, ARHGEF38, FAM107B, FAM50A,
CAMP, MTRNR2L1, CAMK2B, TRMT9B, DCLK3, GFUS, ITGA6, NINJ2, FRMPD1, PIEZO1, CDK5, PTS, PLCG2, PF4, VDAC1, SDS, PKLR, LIF, VDR, SIAE, SACK1A, IFRD2, FGFBP1, VPS13A, UBE2V1,
LAD1, MT1H, FAM111B, ADRB1, KLHL2, ELFN1, ARF5, DDN, INA, CLEC4C, EFCAB5, ZNF513, DUSP5, OSBP2, NDUFAF5, TARS1, NUDT22, FAM167A, TNFRSF10C, PLVAP, MESP2, SLCO4C1, P2RY6, TFR2, CXADR,
AURKAIP1, GLYATL1, GSKIP, SLC25A35, FA2H, SERPINB10, LTK, PTGER4, HCCS, CD1D, SDF2L1, NNAT, BBLN, KCNK17, SLC35G5, DSP, HIP1R, SYT5, ASRGL1, C2CD4D, LRRC8E, LY6D, ARRDC4, ADGRE3, CFAP73,
BCL2A1, MYOM2, BTNL9, ASB11, CCDC112, DAND5, NSF, B3GNT2, FUT3, MYLK4, DACT2, UPP1, ATP5MK, ISM1, CD300LB, SNCB, COPS3, HES6, GDA, TMT1B, GCLC, NHERF1, VAV3, HEPACAM2, CMA1,
C5orf22, DIO2, SPHK1, ADGRE1, MROH1, LAMB3, BAIAP3, PRKG2, CBARP, BANK1, RNPEPL1, TP53I3, TNFRSF9, DOC2B, SELENOI, EIF5AL1, CMC1, CHAC1, AP1S3, DDA1, HPCAL1, SAA1, DRC12, DUSP4, RAMP3,
STK10, LHPP, LCN2, CDC45, SYK, TJP3, F5, DNM1, SGMS2, KCNS3, TMEM154, SLC7A6, CHRNA3, CORO2A, CD58, UBE2T, ARSI, KLHL35, COX17, MYO18B, IMMT, SHB, HHEX, ZNF385A, KAZALD1,
RRP36, LAP3, PTK2B, PSMA1, C2CD2L, MRPL12, LSP1, LSM12, RAB37, FBXW5, FLT1, PGK1, PDGFA, RINL, ADGRG2, TFCP2L1, NECTIN4, PROB1, CIAPIN1, MTOR, ESCO2, DGKZ, SLC27A4, GPR19, NDUFA7,
SKA1, TIMM8B, CCNYL1, GSDMC, IL27RA, MGAT3, BCL3, SSX2IP, TSPAN17, TRPM8, ALOX5, SLC39A11, TLCD1, NRG3, BIRC5, ABHD11, SLX1B, CDK2AP2, PLEKHH1, PRR5-ARHGAP8, SLCO4A1, SLIT1, TLR10, KCND3, CTSG,
PRELID3B, MCF2L, GJB3, RRM2, DENND1C, ZDHHC24, MFSD6, TPX2, MYL5, ARHGAP45, CNTF, MAP3K11, TXK, CALCB, DCBLD1, TNS4, E2F8, PSD4, INPP1, PELI1, NGFR, ETV4, MMP25, TIMM17A, CNTNAP3,
LAMA5, ASPDH, KL, CCNC, P4HA2, CEACAM3, FGF18, PSME3, ARL4C, GPD1, SLC25A16, SLC16A13, CSF3R, KRTAP5-2, GPR4, FLAD1, CD93, SYNGR2, ST14, HIGD1A, TMEM184A, SLC52A1, MACC1, STMP1, LRRC59,
CCNB2, HK3, F2R, EDNRB, DNAJC5, RHBDL2, CHUK, YPEL2, ARFGEF3, FURIN, ARHGDIB, MRPL47, EGLN3, EMP1, H2BC8, SACK1E, IRX2, HMGB3, FMN1, ALAS1, ABI3, SLC35F3, NUDT18, KIF4A, DOP1B,
UAP1L1, S1PR3, PPP2R5A, FBXW10B, PRORP, MOXD1, PLEKHB2, H2BC9, RAB19, GH1, RAB4B, PREX1, GLDC, ADCYAP1, DUSP10, FEN1, UCN2, SLC15A1, NDUFAB1, ACSL6, GAA, MSRA, PTGES2, TOP2A, CXCL8,
OSTF1, ADRB2, NIPA1, DEPDC1, PLBD1, ELL2, COLEC10, NFKBIE, CIMIP2C, MND1, SLC7A1, MADCAM1, DSC2, MYB, GSDMA, SSTR2, STXBP2, ABCF1, MAPK6, SLC4A10, UBASH3B, EIPR1, ASCL2, DSG3, CDT1,
GPR84, TMIGD2, CXCR5, SPRY4, CARMIL3, GNG5, CD44, IGSF3, CD36, FBP1, MAP4K1, RGS11, CCDC38, SLCO5A1, ETV5, ZNRF2, AP5B1, SIGLEC6, DDO, UBALD2, CTPS1, METRNL, PPP2CA, TECPR1, NRARP,
INO80C, ZBTB42, COPE, ERFE, PPP1R14C, OVOL2, ZFY, ANO9, SLC9A2, GCGR, TMUB1, MMP1, ENTPD7, COX6A1P2, PTGES3L-AARSD1, S1PR1, CIAO2A, FCRL1, SGPP2, IL18RAP, PLCB2, LILRA4, DLGAP5, ADPRH, SCYL2,
SLC25A5, LSR, MYORG, ORMDL2, GALNT12, MAB21L3, TNNI1, ATP5F1B, JPT1, COX6A1, F8A3, BATF, NFKBIB, CR2, MAGIX, EIF5A, ICAM3, SLC22A23, STAB1, NKAIN1, SCUBE2, PTPRJ, WARS1, NOP10, IL15,
TNFRSF8, ABCB11, SLC39A2, CCND1, OLR1, GAL, KCNJ13, GABRD, CLEC17A, ABLIM2, F2RL2, MMAA, PADI1, FBLN2, CFLAR, KPNA3, APOC2, CCL13, FCGR3B, KLRC1, SLC31A1, TRAF4, TNF, DEFA3, SLC11A1,
KCNN4, TEC, RNF141, FMO3, PPIF, TMEM167A, MYBPH, NFAM1, PRR33, SLC49A4, NDUFB3, NCCRP1, PDHB, SLC12A8, XDH, FGR, F8A2, STK17B, CEBPA, ANKRD34B, HOOK1, SIGLEC12, MAFK, PROK2, S100A4,
MAPK13, RNASE2, BRICD5, ITIH4, NDRG4, SPP1, MBP, DRC1, EPHA2, JPH1, PKP3, AGTPBP1, NDFIP2, GATA3, P2RY2, SLC27A2, POF1B, MS4A3, LMAN1L, CPEB4, SLC33A2, TANGO2, VPREB3, TMC8, DDI2,
LGALS12, S100A2, TGFBI, CRB3, S1PR4, CLEC4D, NCMAP, SLC24A5, TPI1, MGST1, TPO, NIPAL1, PSMB6, SLC20A1, GCLM, ATP8B1, LST1, MGAT4A, ATAD3A, SAT1, NEU4, CYP4Z1, CXCL3, PLA2G4C, SMKR1,
JAG2, ABHD17C, TXNDC9, MAL2, IL33R, IL27, ACP2, MTFR1, MGST2, RLN2, PLEKHG6, GNA15, HMMR, ARHGAP8, CXCL1, STK38L, YIPF4, IRF5, PPP2R5B, SPMIP6, EDN1, CAMK1D, SPATA46, DIAPH1, CEND1,
NT5C1B, DDAH1, GCH1, RAB44, EPOP, SIGLEC5, CIMAP1C, PSMD1, NRROS, GSS, EDEM3, TOMM40L, CLSPN, SOX7, TRAPPC14, CCDC88C, MUC13, KGD4, C1orf116, DPEP2, NTM, FRAT2, AGAP2, SNX10, TEDC1,
STEAP1B, PSMD8, ULK3, SIPA1L1, PPP1R1C, EPPK1, MYO1H, TMEM266, ITGB4, SBK3, THBD, KCNJ9, SCN4B, CD300A, ROPN1, SNF8, MMD, PSMA4, MIR646HG, PRADC1, RTN1, LRATD2, RABIF, TES, SPI1,
METRN, OR2W3, SLC17A5, VWA2, NTMT1, RASGEF1B, GFER, C1GALT1, GGT1, RABL6, HSPA2, CD80, PROM1, FAM110D, H2AC7, SLC39A12, SYT17, C1orf54, TMEM61, ZNG1C, E2F2, SAA2, MYH14, ZACN, MRPL20,
TNFAIP8, RBBP8NL, ATOX1, NAAA, SLX1A, CRELD2, ARHGAP4, IL18, IGFLR1, ACTR2, NSD2, PLS1, PI4K2B, PPP1R14B, CD300C, MCTS1, OGDH, GFM1, NDUFS1, GIPC3, GPSM2, LPCAT3, OAS2, PIP5K1B, LRRC8B,
TFDP1, FDX1, SPSB2, FAR2, CSF2RB, MKI67, GNAT2, NCAPD3, NDUFS6, KDM7A, CXCL6, GIPC1, PYCR1, TMEM62, PRKCB, SLC25A44, RAPGEF1, AGPAT2, POP4, CDC20, HINT2, MS4A6E, TMED9, SLC25A10, CCK,
TLE6, PLPP1, BCL11A, CD7, MMP10, UNC93B1, WSB2, TNNI2, TSPAN12, AQP1, DEFB1, ARPC3, ABCD3, ICMT, TPPP3, CLEC18B, FBXL8, SPCS3, CYB561D2, CFD, GSTK1, EFHD2, FERMT3, PCCB, SH2D1B,
RPH3A, LAMB4, SYTL2, NLRX1, B3GAT1, GNPTAB, CLRN3, KYNU, CEACAM1, SPATA2L, C11orf21, PCDHA13, MSMB, MAPK15, SELL, MICOS10, GCSAM, SLC25A33, NECTIN2, GLRX, INTS13, NMU, ALG9, CABP7, PKN3,
ACO2, SHANK2, CCDC9B, IER3, SLC38A11, DYSF, SHISAL2A, ZBED2, NPAS1, USP38, SLC6A17, MMP9, H2AC18, ZNF750, HAS2, SLC6A7
